Curated Gene Ontology annotations of one organism (part 4 of 4)
Evidence codes: EXP inferred from experiment; IC inferred by curator; IDA direct assay; IGC genomic context; IGI genetic interaction; IMP mutant phenotype; IPI physical interaction; ISA sequence alignment; ISS sequence or structural similarity; NAS non-traceable author statement; ND no data; TAS traceable author statement

molecular_function (molecular function, GO:0003674)
- GBAA_3674: enables, ND
- GBAA_2433: enables, ND
- GBAA_3231: enables, ND
- GBAA_5345: enables, ND
- GBAA_2581: enables, ND
- GBAA_4475: enables, ND
- GBAA_2760: enables, ND
- GBAA_0953: enables, ND
- GBAA_2059: enables, ND
- GBAA_5704: enables, ND
- GBAA_3505: enables, ND
- GBAA_0771: enables, ND
- GBAA_3356: enables, ND
- GBAA_2383: enables, ND
- GBAA_5180: enables, ND
- GBAA_2065: enables, ND
- GBAA_5674: enables, ND
- GBAA_5517: enables, ND
- GBAA_5545: enables, ND
- GBAA_5642: enables, ND
- GBAA_3816: enables, ND
- GBAA_5494: enables, ND
- GBAA_2769: enables, ND
- GBAA_3786: enables, ND
- GBAA_0276: enables, ND
- GBAA_4864: enables, ND
- GBAA_0936: enables, ND
- GBAA_5482: enables, ND
- GBAA_1595: enables, ND
- GBAA_3200: enables, ND
- GBAA_1227: enables, ND
- GBAA_5027: enables, ND
- GBAA_3686: enables, ND
- GBAA_4769 (YfjL-like N-terminal domain-containing protein): enables, ND
- GBAA_3144: enables, ND
- GBAA_2800: enables, ND
- GBAA_3124: enables, ND
- GBAA_5199: enables, ND
- GBAA_2464: enables, ND
- GBAA_3519: enables, ND
- GBAA_3801: enables, ND
- GBAA_3228: enables, ND
- GBAA_2082: enables, ND
- GBAA_2276: enables, ND
- GBAA_2078: enables, ND
- GBAA_1672 (Flagellar protein FliS): enables, ND
- GBAA_4441: enables, ND
- GBAA_2686: enables, ND
- gerSC (Spore germination protein): enables, ND
- GBAA_3693: enables, ND
- GBAA_1952: enables, ND
- GBAA_2016: enables, ND
- GBAA_3211: enables, ND
- GBAA_1864: enables, ND
- GBAA_1959: enables, ND
- GBAA_3314 (Hydrogenase expression/formation protein HypE): enables, ND
- GBAA_1686 (Flagellar hook protein FlgE): enables, ND
- GBAA_2163: enables, ND
- GBAA_3457: enables, ND
- GBAA_2396: enables, ND
- GBAA_1488: enables, ND
- GBAA_5100: enables, ND
- GBAA_4121: enables, ND
- GBAA_5486: enables, ND
- GBAA_1869: enables, ND
- GBAA_4939: enables, ND
- GBAA_2517 (IolB protein): enables, ND
- GBAA_3386: enables, ND
- gerSB (Spore germination protein): enables, ND
- GBAA_1603: enables, ND
- GBAA_3109: enables, ND
- ysxE (Spore coat protein YsxE): enables, ND
- GBAA_3618: enables, ND
- GBAA_2815: enables, ND
- GBAA_4555: enables, ND
- GBAA_5453: enables, ND
- GBAA_4644: enables, ND
- GBAA_3777: enables, ND
- GBAA_4178: enables, ND
- GBAA_3023: enables, ND
- GBAA_5006: enables, ND
- GBAA_2814: enables, ND
- GBAA_5181: enables, ND
- GBAA_0904: enables, ND
- GBAA_3254: enables, ND
- GBAA_2033: enables, ND
- GBAA_3855: enables, ND
- GBAA_2801: enables, ND
- GBAA_3362: enables, ND
- GBAA_4578: enables, ND
- GBAA_2440: enables, ND
- GBAA_4878: enables, ND
- GBAA_2308 (Sporulation-control protein Spo0M): enables, ND
- GBAA_5565: enables, ND
- GBAA_1906: enables, ND
- GBAA_0932: enables, ND
- GBAA_1823: enables, ND
- GBAA_3005: enables, ND
- GBAA_5607: enables, ND
- GBAA_2518: enables, ND
- GBAA_0477 (Prophage LambdaBa04, tape measure protein): enables, ND
- GBAA_1930: enables, ND
- sufB (FeS assembly protein SufB): enables, ND
- GBAA_3323: enables, ND
- GBAA_1727: enables, ND
- GBAA_4535: enables, ND
- GBAA_0919: enables, ND
- GBAA_4280: enables, ND
- GBAA_2326: enables, ND
- GBAA_3104: enables, ND
- spoIVFB (Peptidase M50 domain-containing protein): enables, ND
- GBAA_3059: enables, ND
- GBAA_1744: enables, ND
- GBAA_2695: enables, ND
- GBAA_3288 (UmuC domain-containing protein): enables, ND
- GBAA_0249: enables, ND
- GBAA_3110: enables, ND
- GBAA_3923: enables, ND
- GBAA_3069: enables, ND
- GBAA_2207: enables, ND
- GBAA_2949: enables, ND
- GBAA_2204: enables, ND
- GBAA_4710: enables, ND
- GBAA_2797: enables, ND
- GBAA_1599: enables, ND
- GBAA_2710: enables, ND
- GBAA_2822: enables, ND
- GBAA_5151: enables, ND
- GBAA_5128: enables, ND
- GBAA_2546: enables, ND
- GBAA_1649: enables, ND
- GBAA_3055: enables, ND
- GBAA_5058: enables, ND
- GBAA_1258: enables, ND
- GBAA_2337: enables, ND
- GBAA_2347: enables, ND
- GBAA_3437: enables, ND
- GBAA_3014: enables, ND
- GBAA_4771: enables, ND
- GBAA_2584: enables, ND
- GBAA_3780: enables, ND
- GBAA_2719: enables, ND
- GBAA_3863: enables, ND
- GBAA_2205: enables, ND
- GBAA_5633: enables, ND
- GBAA_0230: enables, ND
- dltD (Protein DltD): enables, ND
- GBAA_4583: enables, ND
- GBAA_2973: enables, ND
- sufD (FeS assembly protein SufD): enables, ND
- GBAA_2891: enables, ND
- GBAA_3452: enables, ND
- GBAA_1991: enables, ND
- GBAA_4530 (Sporulation protein): enables, ND
- GBAA_2902: enables, ND
- GBAA_0224: enables, ND
- GBAA_4086: enables, ND
- GBAA_2583: enables, ND
- GBAA_3508: enables, ND
- GBAA_4430: enables, ND
- GBAA_5162: enables, ND
- GBAA_3081: enables, ND
- GBAA_2567: enables, ND
- GBAA_4930: enables, ND
- GBAA_2385: enables, ND
- GBAA_1332: enables, ND
- GBAA_0429: enables, ND
- GBAA_1940 (Carboxymuconolactone decarboxylase-like domain-containing protein): enables, ND
- GBAA_5361: enables, ND
- GBAA_5081: enables, ND
- GBAA_0720: enables, ND
- GBAA_4605: enables, ND
- GBAA_5149: enables, ND
- GBAA_4065: enables, ND
- GBAA_2842: enables, ND
- GBAA_2849: enables, ND
- GBAA_0952: enables, ND
- GBAA_3289: enables, ND
- GBAA_5431: enables, ND
- GBAA_4089: enables, ND
- GBAA_2199: enables, ND
- GBAA_4936: enables, ND
- GBAA_4948: enables, ND
- GBAA_2573: enables, ND
- gerM (GerMN domain-containing protein): enables, ND
- GBAA_2878: enables, ND
- GBAA_2537: enables, ND
- GBAA_4068: enables, ND
- GBAA_5001: enables, ND
- GBAA_2592: enables, ND
- GBAA_2080: enables, ND
- dltD2 (Protein DltD): enables, ND
- GBAA_3539: enables, ND
- GBAA_2397: enables, ND
- GBAA_4011: enables, ND
- GBAA_2558: enables, ND
- GBAA_1815: enables, ND
- GBAA_0760: enables, ND
- GBAA_2562: enables, ND
- GBAA_4238: enables, ND
- GBAA_4619: enables, ND
- GBAA_2602: enables, ND
- GBAA_3444: enables, ND
- GBAA_3540: enables, ND
- GBAA_1268: enables, ND
- GBAA_3734: enables, ND
- GBAA_0414: enables, ND
- GBAA_2817: enables, ND
- GBAA_2557: enables, ND
- GBAA_0177: enables, ND
- GBAA_2174: enables, ND
- GBAA_5082: enables, ND
- GBAA_2969: enables, ND
- GBAA_3795: enables, ND
- GBAA_3174: enables, ND
- GBAA_1948: enables, ND
- GBAA_1814: enables, ND
- GBAA_5062: enables, ND
- GBAA_3509: enables, ND
- GBAA_2883: enables, ND
- GBAA_2334: enables, ND
- GBAA_5664: enables, ND
- GBAA_3466: enables, ND
- GBAA_5524 (M23ase beta-sheet core domain-containing protein): enables, ND
- GBAA_2867: enables, ND
- GBAA_2652: enables, ND
- GBAA_4356: enables, ND
- GBAA_5647: enables, ND
- cutC (PF03932 family protein CutC): enables, ND
- GBAA_3445: enables, ND
- acuB (Acetoin utilization protein AcuB): enables, ND
- GBAA_2689: enables, ND
- GBAA_0101: enables, ND
- GBAA_4706: enables, ND
- GBAA_4097: enables, ND
- GBAA_2931: enables, ND
- GBAA_3592: enables, ND
- GBAA_4124: enables, ND
- GBAA_1306: enables, ND
- ypeB (Germination protein YpeB): enables, ND
- GBAA_1487: enables, ND
- GBAA_2015: enables, ND
- GBAA_2484: enables, ND
- GBAA_2210: enables, ND
- GBAA_2493: enables, ND
- GBAA_3783: enables, ND
- GBAA_3004: enables, ND
- GBAA_4941: enables, ND
- GBAA_2858: enables, ND
- GBAA_2032: enables, ND
- GBAA_2833: enables, ND
- GBAA_3007: enables, ND
- GBAA_0340: enables, ND
- GBAA_2857: enables, ND
- GBAA_0031: enables, ND
- GBAA_1763: enables, ND
- GBAA_2476: enables, ND
- GBAA_2571: enables, ND
- GBAA_2316: enables, ND
- GBAA_2572: enables, ND
- GBAA_1913: enables, ND
- GBAA_1266: enables, ND
- GBAA_5224: enables, ND
- GBAA_3558: enables, ND
- GBAA_1586: enables, ND
- GBAA_3416: enables, ND
- rsfS: enables, ND
- GBAA_3114: enables, ND
- GBAA_0444: enables, ND
- GBAA_2659: enables, ND
- GBAA_3535: enables, ND
- GBAA_2403: enables, ND
- GBAA_2166: enables, ND
- GBAA_0637: enables, ND
- GBAA_2139: enables, ND
- GBAA_3235: enables, ND
- GBAA_0022: enables, ND
- GBAA_3529: enables, ND
- GBAA_2937: enables, ND
- GBAA_3524: enables, ND
- GBAA_3078: enables, ND
- GBAA_2783: enables, ND
- GBAA_4934: enables, ND
- GBAA_1226: enables, ND
- GBAA_2153: enables, ND
- GBAA_1650: enables, ND
- GBAA_2027: enables, ND
- GBAA_2258: enables, ND
- GBAA_3275: enables, ND
- GBAA_1111: enables, ND
- GBAA_5699: enables, ND
- GBAA_5238: enables, ND
- GBAA_4119: enables, ND
- GBAA_5179: enables, ND
- GBAA_1609 (Polysaccharide chain length determinant N-terminal domain-containing protein): enables, ND
- GBAA_1834 (Polysaccharide synthase family protein): enables, ND
- GBAA_2554: enables, ND
- GBAA_1929: enables, ND
- GBAA_4770: enables, ND
- GBAA_4250: enables, ND
- GBAA_1437: enables, ND
- GBAA_5274: enables, ND
- GBAA_1871: enables, ND
- GBAA_3486: enables, ND
- GBAA_3761: enables, ND
- GBAA_4998: enables, ND
- GBAA_3341: enables, ND
- resC (Cytochrome c assembly protein domain-containing protein): enables, ND
- GBAA_3120: enables, ND
- GBAA_3819: enables, ND
- GBAA_3047: enables, ND
- GBAA_3550: enables, ND
- GBAA_2999: enables, ND
- GBAA_0868: enables, ND
- GBAA_1712 (Flagellar biosynthetic protein FliP): enables, ND
- GBAA_2731: enables, ND
- GBAA_2545: enables, ND
- GBAA_4768: enables, ND
- GBAA_5326: enables, ND
- GBAA_4723: enables, ND
- GBAA_4103: enables, ND
- GBAA_5004: enables, ND
- GBAA_1698: enables, ND
- GBAA_3894: enables, ND
- GBAA_0810: enables, ND
- GBAA_3085: enables, ND
- GBAA_5353: enables, ND
- GBAA_4217: enables, ND
- GBAA_5042: enables, ND
- GBAA_2037: enables, ND
- GBAA_2904: enables, ND
- GBAA_3236: enables, ND
- GBAA_0179: enables, ND
- GBAA_4087: enables, ND
- GBAA_3398: enables, ND
- GBAA_0331: enables, ND
- GBAA_2413: enables, ND
- GBAA_4456: enables, ND
- GBAA_4970: enables, ND
- GBAA_2415: enables, ND
- GBAA_5057: enables, ND
- GBAA_0811: enables, ND
- GBAA_4071: enables, ND
- GBAA_3133: enables, ND
- GBAA_5231: enables, ND
- GBAA_5321: enables, ND
- GBAA_2527: enables, ND
- GBAA_3160: enables, ND
- GBAA_5399: enables, ND
- GBAA_2012: enables, ND
- GBAA_5093: enables, ND
- GBAA_4104: enables, ND
- GBAA_3572: enables, ND
- GBAA_3287: enables, ND
- GBAA_5394: enables, ND
- GBAA_3779: enables, ND
- GBAA_3414: enables, ND
- GBAA_1220: enables, ND
- GBAA_4744: enables, ND
- jag: enables, ND
- GBAA_5266: enables, ND
- GBAA_2688: enables, ND
- GBAA_3523: enables, ND
- GBAA_0478: enables, ND
- GBAA_1501: enables, ND
- GBAA_3281: enables, ND
- GBAA_2565: enables, ND
- GBAA_2010: enables, ND
- GBAA_3806: enables, ND
- GBAA_4102: enables, ND
- GBAA_5237: enables, ND
- GBAA_3389: enables, ND
- GBAA_3119: enables, ND
- GBAA_2184: enables, ND
- GBAA_0472: enables, ND
- GBAA_3804: enables, ND
- GBAA_5483: enables, ND
- GBAA_1638: enables, ND
- GBAA_1571: enables, ND
- GBAA_2690: enables, ND
- GBAA_2626: enables, ND
- GBAA_3272: enables, ND
- GBAA_3371: enables, ND
- GBAA_2327: enables, ND
- GBAA_4288 (Stage V sporulation protein AD family protein): enables, ND
- GBAA_3192: enables, ND
- GBAA_3822: enables, ND
- GBAA_1919: enables, ND
- GBAA_3318: enables, ND
- GBAA_3056: enables, ND
- GBAA_2178: enables, ND
- GBAA_4325: enables, ND
- GBAA_3178: enables, ND
- GBAA_3123: enables, ND
- GBAA_3512: enables, ND
- GBAA_1837: enables, ND
- GBAA_4836: enables, ND
- GBAA_1278: enables, ND
- GBAA_2670: enables, ND
- GBAA_4160: enables, ND
- GBAA_4912: enables, ND
- GBAA_5165: enables, ND
- GBAA_0563: enables, ND
- GBAA_5702: enables, ND
- GBAA_2779: enables, ND
- GBAA_2865: enables, ND
- GBAA_3815: enables, ND
- GBAA_2941: enables, ND
- GBAA_4783: enables, ND
- GBAA_3383: enables, ND
- GBAA_2364: enables, ND
- GBAA_3336: enables, ND
- GBAA_2656: enables, ND
- GBAA_4118: enables, ND
- GBAA_2221: enables, ND
- spoVAA (Stage V sporulation protein AA domain-containing protein): enables, ND
- GBAA_3802: enables, ND
- GBAA_0223: enables, ND
- GBAA_5098: enables, ND
- GBAA_4349: enables, ND
- GBAA_1663: enables, ND
- GBAA_0500: enables, ND
- GBAA_0759: enables, ND
- GBAA_0183: enables, ND
- GBAA_0168: enables, ND
- GBAA_5295: enables, ND
- GBAA_2275: enables, ND
- GBAA_2441: enables, ND
- lolS (NADP-dependent oxidoreductase domain-containing protein): enables, ND
- GBAA_4722: enables, ND
- GBAA_2148: enables, ND
- GBAA_2532: enables, ND
- GBAA_2749: enables, ND
- GBAA_2872: enables, ND
- GBAA_1593: enables, ND
- GBAA_2466: enables, ND
- GBAA_3310: enables, ND
- GBAA_3581: enables, ND
- GBAA_3563: enables, ND
- GBAA_1328 (Transcription regulator PadR N-terminal domain-containing protein): enables, ND
- GBAA_3826: enables, ND
- GBAA_2767: enables, ND
- GBAA_2473: enables, ND
- GBAA_3340: enables, ND
- GBAA_2093: enables, ND
- GBAA_5398: enables, ND
- GBAA_4132: enables, ND
- GBAA_0957: enables, ND
- cotF (Spore coat protein F): enables, ND
- GBAA_2654: enables, ND
- GBAA_1282: enables, ND
- GBAA_4787: enables, ND
- GBAA_2218: enables, ND
- GBAA_1728: enables, ND
- GBAA_2097: enables, ND
- spoVB (Stage V sporulation protein B): enables, ND
- GBAA_4095: enables, ND
- GBAA_4320: enables, ND
- GBAA_2434: enables, ND
- spoIVB (Peptidase S55 domain-containing protein): enables, ND
- GBAA_2122: enables, ND
- spoIIIAA (AAA+ ATPase domain-containing protein): enables, ND
- GBAA_4653 (Bypass-of-forespore protein C): enables, ND
- GBAA_1856: enables, ND
- GBAA_1779 (Thioredoxin domain-containing protein): enables, ND
- GBAA_4789: enables, ND
- GBAA_5358: enables, ND
- GBAA_2040: enables, ND
- GBAA_4665: enables, ND
- GBAA_4239: enables, ND
- GBAA_4117: enables, ND
- GBAA_3800: enables, ND
- GBAA_2927: enables, ND
- GBAA_3630: enables, ND
- GBAA_3140: enables, ND
- GBAA_5002: enables, ND
- GBAA_3225: enables, ND
- GBAA_3418: enables, ND
- GBAA_2143: enables, ND
- GBAA_3046: enables, ND
- GBAA_0471: enables, ND
- gerSA (Spore germination protein): enables, ND
- GBAA_3096: enables, ND
- GBAA_4884: enables, ND
- GBAA_2971: enables, ND
- GBAA_4594: enables, ND
- GBAA_0925: enables, ND
- GBAA_0330: enables, ND
- GBAA_5325: enables, ND
- GBAA_3641: enables, ND
- GBAA_1201: enables, ND
- GBAA_0864: enables, ND
- GBAA_5046: enables, ND
- GBAA_1279: enables, ND
- GBAA_3792: enables, ND
- GBAA_3821: enables, ND
- GBAA_5452: enables, ND
- GBAA_1444: enables, ND
- GBAA_3759: enables, ND
- GBAA_2172: enables, ND
- GBAA_0440: enables, ND
- GBAA_3434: enables, ND
- GBAA_0902: enables, ND
- GBAA_3811: enables, ND
- GBAA_2965: enables, ND
- GBAA_4468: enables, ND
- GBAA_5271: enables, ND
- GBAA_3290: enables, ND
- GBAA_4579: enables, ND
- GBAA_1822 (CstA N-terminal domain-containing protein): enables, ND
- GBAA_1614: enables, ND
- dnaI (AAA+ ATPase domain-containing protein): enables, ND
- GBAA_5712 (Regulatory protein YycH-like domain-containing protein): enables, ND
- GBAA_2123: enables, ND
- GBAA_3828: enables, ND
- GBAA_2622: enables, ND
- GBAA_4265: enables, ND
- GBAA_1002: enables, ND
- GBAA_2500: enables, ND
- GBAA_3706: enables, ND
- GBAA_0483: enables, ND

oxidoreductase activity, acting on diphenols and related substances as donors, oxygen as acceptor (molecular function, GO:0016682)
- qoxA: enables, ISS

peptidoglycan binding (molecular function, GO:0042834)
- prkC: enables, ISS PMID:18984160

phosphoglycerate mutase activity (molecular function, GO:0004619)
- gpmI: enables, IDA PMID:17085493

phosphorelay response regulator activity (molecular function, GO:0000156)
- GBAA_1861: enables, TAS PMID:12721629

prenyltransferase activity (molecular function, GO:0004659)
- pcrB: enables, IDA PMID:21761520

protease binding (molecular function, GO:0002020)
- gap2: enables, IPI with UniProtKB:P00747 (occurs in cell surface) PMID:20727989
- gap1: enables, IPI with UniProtKB:P00747 PMID:20727989

protein binding (molecular function, GO:0005515)
- pagA: enables, IPI with UniProtKB:P15917 PMID:11790132; enables, IPI with UniProtKB:Q9H6X2-2 (occurs in cell surface) PMID:14507921; enables, IPI with UniProtKB:P58335 PMID:15044490
- lef: enables, IPI with UniProtKB:P13423 PMID:11790132; enables, IPI with UniProtKB:P13423 PMID:15530370; enables, IPI with UniProtKB:P13423 PMID:16293620

protein dimerization activity (molecular function, GO:0046983)
- glyQS: enables, ISS

protein serine/threonine kinase activity (molecular function, GO:0004674)
- prkC: enables, ISS PMID:18984160

sigma factor activity (molecular function, GO:0016987)
- sigB: enables, IMP PMID:10960085

structural molecule activity (molecular function, GO:0005198)
- eag: enables, IDA PMID:9106206

toxin activity (molecular function, GO:0090729)
- pagA: enables, IDA PMID:16051798; enables, IDA PMID:1512256; enables, IDA PMID:32810181
- lef: enables, IDA PMID:23818853; enables, IDA PMID:14718925; enables, IDA PMID:9563949

transmembrane transporter activity (molecular function, GO:0022857)
- GBAA_0533 (ABC transporter, permease protein): enables, NAS PMID:12721629
- GBAA_0534 (ABC transporter, permease protein): enables, NAS PMID:12721629
- GBAA_1375 (ABC transporter, permease protein): enables, NAS PMID:12721629
- GBAA_5525 (ABC-2 type transporter transmembrane domain-containing protein): enables, NAS PMID:12721629

zinc ion binding (molecular function, GO:0008270)
- kynB: enables, IDA PMID:24942958
- lef: enables, IDA PMID:14718925

Organism: Bacillus anthracis
